# LINC01688

Organism: Homo sapiens
Source: Enrichr library lncHUB lncRNA Co-Expression
Set type: genes whose expression correlates most with the named gene across public RNA-seq samples
Resource: https://amp.pharm.mssm.edu/lnchub/

Genes (100):
- RNF17 (ring finger protein 17)
- NR6A1 (nuclear receptor subfamily 6 group A member 1)
- MCM5 (minichromosome maintenance complex component 5)
- TENT5B (terminal nucleotidyltransferase 5B)
- USP6 (ubiquitin specific peptidase 6)
- ANHX (anomalous homeobox)
- ERCC6L (ERCC excision repair 6 like DNA helicase)
- DDX43 (DEAD-box helicase 43)
- RAD51 (RAD51 recombinase)
- KHDC3L (KH domain containing 3 like, subcortical maternal complex member)
- SOCS4 (suppressor of cytokine signaling 4)
- RTL8A (retrotransposon Gag like 8A)
- MOV10L1 (Mov10 like RNA helicase 1)
- C4orf51 (chromosome 4 open reading frame 51)
- NANOG (Nanog homeobox)
- CPEB1 (cytoplasmic polyadenylation element binding protein 1)
- ZNF676 (zinc finger protein 676)
- RTL9 (retrotransposon Gag like 9)
- ZNF705D (zinc finger protein 705D)
- UTF1 (undifferentiated embryonic cell transcription factor 1)
- THOC2 (THO complex subunit 2)
- PHTF2 (putative homeodomain transcription factor 2)
- POU5F1B (POU class 5 homeobox 1B)
- VENTX (VENT homeobox)
- PRR23A (proline rich 23A)
- CETN1 (centrin 1)
- TUBGCP2 (tubulin gamma complex component 2)
- ZCCHC13 (zinc finger CCHC-type containing 13)
- DMRT1 (doublesex and mab-3 related transcription factor 1)
- XIAP (X-linked inhibitor of apoptosis)
- MYBL2 (MYB proto-oncogene like 2)
- WDHD1 (WD repeat and HMG-box DNA binding protein 1)
- RTCB (RNA 2',3'-cyclic phosphate and 5'-OH ligase)
- RPL10L (ribosomal protein L10 like)
- NLRP9 (NLR family pyrin domain containing 9)
- BEND3 (BEN domain containing 3)
- TSACC (TSSK6 activating cochaperone)
- ERVW-1 (endogenous retrovirus group W member 1, envelope)
- L1TD1 (LINE1 type transposase domain containing 1)
- PIF1 (PIF1 5'-to-3' DNA helicase)
- ZNF729 (zinc finger protein 729)
- MKRN1 (makorin ring finger protein 1)
- PHF6 (PHD finger protein 6)
- HPRT1 (hypoxanthine phosphoribosyltransferase 1)
- LPAR2 (lysophosphatidic acid receptor 2)
- GIP (gastric inhibitory polypeptide)
- HIC2 (HIC ZBTB transcriptional repressor 2)
- DPPA5 (developmental pluripotency associated 5)
- PABIR3 (PABIR family member 3)
- MIER2 (MIER family member 2)
- TCL1B (TCL1 family AKT coactivator B)
- THOC5 (THO complex subunit 5)
- TUBB8 (tubulin beta 8 class VIII)
- ZFP42 (ZFP42 zinc finger protein)
- POU5F1 (POU class 5 homeobox 1)
- REDIC1 (regulator of DNA class I crossover intermediates 1)
- HYAL4 (hyaluronidase 4)
- TRIML2 (tripartite motif family like 2)
- IQCF5 (IQ motif containing F5)
- ZAN (zonadhesin)
- ZNF490 (zinc finger protein 490)
- RBMXL2 (RBMX like 2)
- SPEM2 (SPEM family member 2)
- DCAF4L2 (DDB1 and CUL4 associated factor 4 like 2)
- IQCF1 (IQ motif containing F1)
- RAB15 (RAB15, member RAS oncogene family)
- C19orf85 (chromosome 19 open reading frame 85)
- PHC1 (polyhomeotic homolog 1)
- AKAP3 (A-kinase anchoring protein 3)
- SALL4 (spalt like transcription factor 4)
- RPP30 (ribonuclease P/MRP subunit p30)
- GPHA2 (glycoprotein hormone subunit alpha 2)
- WDR62 (WD repeat domain 62)
- PANX2 (pannexin 2)
- PIWIL2 (piwi like RNA-mediated gene silencing 2)
- VRTN (vertebrae development associated)
- HERC5 (HECT and RLD domain containing E3 ubiquitin protein ligase 5)
- ZNF716 (zinc finger protein 716)
- TPTE2 (transmembrane phosphoinositide 3-phosphatase and tensin homolog 2)
- SPEM1 (spermatid maturation 1)
- TUBB8B (tubulin beta 8B)
- ZNF492 (zinc finger protein 492)
- HDGFL1 (HDGF like 1)
- NANOS3 (nanos C2HC-type zinc finger 3)
- LUZP4 (leucine zipper protein 4)
- MAGEB3 (MAGE family member B3)
- RBMXL3 (RBMX like 3)
- OOEP (oocyte expressed protein)
- ZNF560 (zinc finger protein 560)
- DDX4 (DEAD-box helicase 4)
- PIAS4 (protein inhibitor of activated STAT 4)
- SPATA22 (spermatogenesis associated 22)
- ERMP1 (endoplasmic reticulum metallopeptidase 1)
- C13orf42 (chromosome 13 open reading frame 42)
- OR6C2 (olfactory receptor family 6 subfamily C member 2)
- GABRA3 (gamma-aminobutyric acid type A receptor subunit alpha3)
- TBPL2 (TATA-box binding protein like 2)
- ZBTB39 (zinc finger and BTB domain containing 39)
- TMEM202 (transmembrane protein 202)
- DEFB123 (defensin beta 123)
